Relations of Homo sapiens TNNI2 in MSigDB transcription factor motif sets, through Pathway Commons

TNNI2 has its expression controlled by ELK1; ETS1; ETS2; ETV4; GABPA; GABPB2; MAZ; MEF2A; MYOD1; PAX4; REPIN1; SOX9; SP3; TCF3; TFAP4; UBP1; ZBTB18.